Disease: brittle cornea syndrome 1
Species: Mus musculus
Database: Rat Genome Database disease ontology annotations
Description: An Ehlers-Danlos syndrome that is characterized by blue sclerae, corneal rupture after minor trauma, keratoconus or keratoglobus, hyperelasticity of the skin, and hypermobility of the joints and has material basis in homozygous mutation in the ZNF469 gene on chromosome 16q24.
Identifier: DOID:14775
Synonyms: BCS1; CORNEAL FRAGILITY KERATOGLOBUS, BLUE SCLERAE AND JOINT HYPERMOBILITY; Corneal fragility, keratoglobus, blue sclerae, joint hyperextensibility; dysgenesis mesodermalis corneae et sclerae; EDS6B; Ehlers-Danlos syndrome 6B
Parent terms: is a autosomal recessive disease; is a Brittle Cornea Syndrome
Evidence codes: IAGP association of genotype and phenotype; ISO sequence orthology

Genes annotated directly (2):
- Zfp469 (zinc finger protein 469): IAGP from MouseDO; ISO from OMIM; ISO from CTD PMID:18452888; 2 more
- Prdm5 (PR domain containing 5): ISO from ClinVar PMID:28492532
